Gene set: periodontal ligament
Species: Homo sapiens
Database: Harmonizome dataset TISSUES Text-mining Tissue Protein Expression Evidence Scores
Description: The fibrous connective tissue that surrounds the root of a tooth, separating it from and attaching it to the alveolar bone. It extends from the base of the gingival mucosa to the fundus of the bony socket, and its main function is to hold the tooth in its socket. (BRENDA Tissue and Enzyme Source Ontology, BTO_0001020)
Set type: tissue
Association: protein-tissue associations from automated text-mining of biomedical literature
Measurement: association by text-mining

Genes (249):
ALPL, IBSP, ALPP, ALPG, BGLAP, SPP1, HACD1, TNFRSF11B, RUNX2, CEMP1, BMP2, TNFSF11, AMELY, AMELX, MMP1, SP7, FN1, FDCSP, ACP3, FGF2, SPARC, IL1B, MCAM, BMP7, TGFB1,
ASPN, FBN1, PDGFB, FMOD, MMP2, HEBP1, BGN, CRCT1, C3P1, AMBN, DCN, TNMD, MMP13, NOTCH1, TIMP1, MMP8, GDF5, SPON1, GDF7, IGF1, FGF7, FBN2, PTGS2, ELN, POSTN,
PTH, MMP9, IL1A, CALCA, IL6, S100A4, NANOG, JUN, FGF1, TIMP2, CDC42EP2, MMP3, MAPK8, BMP4, BMP6, ITGB1, MSX2, EPC2, DSPP, AMTN, TNF, CA9, CD44, CCN2, ITGA11,
ADAM28, FBLN5, MANEAL, CCL2, THY1, MUL1, NOG, GIN1, TAC1, VCAN, CTSK, MFAP2, CXCL8, NES, COL1A1, NGFR, TNN, TLR2, PCNA, SEBOX, CASP3, VEGFA, FGFR2, RCL1, MGP,
LUM, EPRS1, COL1A2, COL8A1, EDA, SDC4, BMP3, PTH1R, TNC, PTHLH, TERT, SDC1, HMOX1, TSPO, DNAJC3, LRRTM3, CALB2, LGALS1, FOS, UNC50, GJA1, RPS27L, SOX9, TLR4, MEPE,
ATP6V0A1, AKT1, NFKBIL1, TUFT1, ARPP21, DKK1, SCRG1, NOD1, FLNB, SDC2, CACNA2D1, CALB1, PELP1, MMP14, JAG1, ANXA5, RPAIN, NGF, NELL1, GAP43, HAS3, BDNF, WNT3A, ENPP1, PLG,
SPOCK3, HMGB1, PELI1, CROT, BCLAF1, FAT1, LRRTM1, NPY, CXCL12, KIF23, EMD, KCNK6, TDRD6, HAS2, IGFBP5, SOX2, LDB2, ESR2, SOST, LY86, ADAMTS18, FGFR1, RPS27, CTRL, IL17RE,
EGFR, CALCR, BMP8A, STATH, HEY1, BEND5, MSX1, IL17RD, KLF10, SERTAD1, CRABP1, CCL20, MPZ, ARHGDIA, SEMA6B, NAT8, SEC14L2, HSPA6, EGFL6, CCL13, PTGER4, VEGFB, DOCK3, ICAM1, NEIL3,
MAB21L2, OGN, DMP1, ASIC2, ITPKA, CCL3, MAPK6, VCL, NTF4, PRR4, IGF1R, DPF2, KRT14, SEMA3D, RAB17, GRK1, NOD2, DNTT, FGFR4, SFRP1, PDGFRB, IGF2BP3, CHRNA4, PLXNC1, KRT8,
PCDH9, TBX1, GDF2, P2RX7, TICAM2, PLAU, BAD, ADIPOR1, IL17A, CD274, SLC4A9, MMP11, PVALB, SMARCA4, SMARCA2, CRADD, PRSS12, TP53BP2, ASXL1, CDNF, SOX10, CCL5, CHD3, FOSL1
